Gene set: A4FUK HAEMATOPOIETIC AND LYMPHOID TISSUE
Species: Homo sapiens
Database: Enrichr library Cancer Cell Line Encyclopedia
Set type: genes highly expressed in a cancer cell line relative to other lines
Resource: https://portals.broadinstitute.org/ccle/home

Genes (216):
ABCD2, ACSM5, ACTL8, AGK, AMIGO3, AMPD1, APH1A, ASB8, ATP13A1, B4GALT3, BAZ2A, BRINP3, BSN-DT, C3AR1, CACNA2D1, CARINH, CCDC134, CCDC39, CCN4, CCR3, CCR9, CD160, CD247, CD38, CD4,
CDH18, CDH9, CFAP54, CHST12, CIDEB, CLEC12A, CNPY2, COL9A1, COX7B2, CRISP3, CSMD1, CTAG2, CTNS, CXCR3, CXXC4, CYYR1, DAPL1, DCC, DDN, DDX53, DENND2C, DMRT1, DNAAF1, DOCK8-AS1, ERGIC2,
ETFRF1, ETNK1, EZHIP, FAM90A1, FATE1, FDCSP, FGFR1OP2, FGR, FLT3LG, FMR1NB, FOXP2, FOXR2, GABRG3, GAS2, GCNA, GPR55, GPR63, GPRC5D, GRWD1, GUCY1A1, GZMH, HTR2C, IGF1, IGFLR1, IGHM,
IGHV4-34, IGKC, IKZF3, IL10, IL12A, IL12RB1, IL2RB, INPP4A, INS, INTS13, IQSEC3, IRF4, ITGB7, ITPK1-AS1, JCHAIN, JSRP1, KHDC1L, KISS1R, KRAS, KRT12, KRTAP2-4, LAG3, LAIR2, LARP4, LGALS12,
LHX8, LILRB1, LILRB4, LIME1, LINC00528, LINC02860, LOC100130100, LOC100131096, LOC100131733, LOC100505545, LOC100505644, LOC100506059, LOC100506107, LOC100506480, LOC100506776, LOC100507389, LOC100507495, LOC100507498, LOC100507575, LOC154872, LOC200772, LOC255025, LOC255411, LOC283761, LOC285401,
LOC285972, LOC401321, LOC723809, LOC728743, LSP1, LTK, LZTFL1, MAGEB1, MAGEB2, MAGEB3, MAGEC1, MALRD1, MANEA, MBTPS1, MCL1, MEI1, MFSD11, MIR503HG, MS4A12, MYBPC2, MYCBPAP, MYH15, MZB1, NAA11, NACA2,
NDRG2, NLRP5, OAS2, OMD, OR2L13, PAGE1, PAGE4, PCAT19, PCDH17, PGGHG, PIK3CG, PLAAT2, PLAC1, PPP1R2C, PPP4R3C, PPP4R4, PRDM1, PRKAG3, PRPH2, PRSS50, RERGL, RNF122, RNF148, RPRD2, SAGE1,
SEL1L, SELPLG, SEMA3G, SLC23A1, SLC2A5, SLITRK1, SMIM21, SNX18, SOX5, SPANXA2-OT1, SPATA22, SPATS2, SPINK2, STX11, SVOP, TAC1, TARS2, TBX21, TDO2, TENT5C, TEX11, TEX14, TIGD4, TKTL1, TNFRSF17,
TRPV3, TSHR, TSPAN32, TXNDC11, UBE2G1, UGT2B17, UNC13C, WDR64, WNT11, ZBP1, ZC2HC1B, ZCCHC12, ZNF208, ZNF212, ZNF541, ZNF740
